# hsa-miR-4676-3p

Organism: Homo sapiens
Source: Harmonizome dataset TargetScan Predicted Conserved microRNA Targets
Set type: microRNA
Association: target gene-microRNA associations predicted using conserved miRNA seed sequences
Measurement: association by computational motif search

Genes (340):
ZNF532 ANAPC4 COL23A1 NAP1L5 KCNH5 CASD1 ADD3 LAMC1 TMEM147 ATXN7L3B INTS8 FILIP1L POU6F1 DACT1 EPS8 IMMP2L MAB21L2 PSIP1 GPR173 ARMC10 TIMP3 SEC61A2 CNTN3 TIMP2 SUMO3
PPP3CB ARF4 RNF169 RERE RNF139 CHD2 SRCIN1 ELAVL2 NKIRAS1 PURA LYZ CDKN1B SOX7 ANKRD27 PAX3 SMARCA4 SERTAD2 NREP ABCB10 MB21D2 SKP1 STAM2 RAI1 ATP2B1 CEP350
GRM3 GABPA SYNM FAM8A1 PLPP6 SNX18 RYK IRS2 CSTF3 RAB14 ANKS1B DSTN XKR6 TNFSF13B GPAT4 DARS1 TTLL2 SEC23A CCNT2 INTS15 ERBB4 RAD23B TRMT1L DHX40 NAPEPLD
HMGB3 TAB3 CNPPD1 PPP1R10 CAMK2G TBX5 IREB2 ANK2 RAB11FIP4 SUPT6H YWHAB MAPRE1 EMC8 DAG1 ST8SIA2 RUNX1 DR1 VEGFA TMEM255A KCNIP1 TCF20 PACSIN2 FLRT2 ZC3H6 MAP4K4
TRA2B SPTLC2 DYRK1A IGF1R RGMB RORA CLYBL FRMD4A NRP1 CASK TENM1 NEUROD6 RELN SYPL2 NDST3 BICD2 TCAIM NSD2 ZNF362 PSMB2 TLL2 ASAH1 ATG14 RAB21 ANKIB1
HOXC13 MYT1L XYLT1 PPP1R12B MYEF2 CSMD1 STC1 OAZ2 TMEM64 ROBO2 ERC2 RNF145 GPR137 CRKL RPS6KA3 RBFOX3 PAQR9 CPEB1 PDE10A CAB39 JAZF1 SPRYD7 TEAD1 PISD AFF1
WNT4 CELF2 MYCL PACS2 LONP2 FBXW5 MAFB ST3GAL2 REPS2 EEF1AKMT2 NAV3 SLC8A3 TRIM52 TMEM67 RANBP9 CSTPP1 RNF138 DZIP1 LHX1 PTPRJ MIP GLCCI1 ADRA2A KPNA4 LRP2BP
SNRK CNTD1 BCLAF3 ARIH1 MEIS1 CYRIA IL20RA SMURF1 ZYG11B MIPOL1 CLHC1 ATXN1L COMMD3-BMI1 BMI1 EVI5 IGF1 GPR65 SLC23A2 REXO1 SMAD4 UBE3A BDNF GPR6 ARL1 COPS2
ARID2 SMAD2 GAP43 IGF2BP2 PAFAH1B1 MTCL3 ATXN10 SLC14A1 PPP2CA CERS6 TMBIM6 FBXO11 CDK17 FOXH1 MIER1 AMOTL2 KDM7A LCORL HTR2C DAAM1 HAPSTR1 LDLRAD3 CUX2 CNP ZEB1
VTI1A KIT PSMA5 CYBRD1 SEZ6L MEF2C NCS1 ARHGEF17 CYTH3 RIMKLB RABEP1 FIGN ZNF592 KCTD9 UBA6 WNK1 LNPK LIFR LINC03122 NCOA7 C18orf32 SYVN1 PTAR1 EPB41L1 SMIM12
G2E3 HIPK2 ZNF148 PALM2AKAP2 STAC FGD4 RUSC2 CRTAP AGFG1 CANX SIRAL2 SAMD8 RPL17-C18orf32 NAA15 ZBTB38 MTF2 SMARCA5 TRIQK THBD MMGT1 KLF12 HDAC4 EPM2AIP1 E2F3 ABHD5
TCF4 RAB11A KCTD15 DAZ2 DAZ1 DAZ4 DAZ3 PRP4K GDF11 TENT5C SLC7A11 PHF21A RPA1 PDE4D RIC1 RNF157 RAPGEF1 TMCC1 GRIN3A LIN7C GOSR2 ZFTA CALML4 MXD1 ZNF248
TPRG1 FRMPD4 TLK1 CREB5 MLEC IPMK ZNF518A RCOR1 ANKRD28 TFAP2B PAPPA VAPB GAB1 PRDM16 THRB PRKAA2 ADARB2 CACNA2D2 TMEM229B TENT4B AK3 C11orf87 ADAMTS5 KCNN3 SEC22C
QKI FOXP2 ZIC4 SAMD4A ASPNAT DYRK2 GOLGA3 TMEM33 IRF4 SHANK2 ESRRG FBXW2 AGPS DCLK1 ELFN2

Link: http://www.targetscan.org/cgi-bin/targetscan/vert_70/targetscan.cgi?mirg=hsa-miR-4676-3p
